slc2a2
Homo sapiens, Harmonizome dataset GeneRIF Biological Term Annotations

solute carrier family 2 (facilitated glucose transporter), member 2. This gene encodes an integral plasma membrane glycoprotein of the liver, islet beta cells, intestine, and kidney epithelium. The encoded protein mediates facilitated bidirectional glucose transport. Because of its low affinity for glucose, it has been suggested as a glucose sensor. Mutations in this gene are associated with susceptibility to diseases, including Fanconi-Bickel syndrome and noninsulin-dependent diabetes mellitus (NIDDM). Alternative splicing results in multiple transcript variants of this gene. [provided by RefSeq, Jul 2013] (NCBI Entrez Gene Database, 6514)

Set type: biological term
Association: gene-biological term associations from literature-supported statements describing functions of genes
Measurement: association by literature curation

Genes (4):
- HP (haptoglobin)
- SLC2A1 (solute carrier family 2 member 1)
- SLC2A2 (solute carrier family 2 member 2)
- SLC2A3 (solute carrier family 2 member 3)
